Biofilm-2 iModulon
Synechococcus elongatus PCC 7942, iModulonDB, dataset elprecise300

Category: uncharacterized
Method: independent component analysis of an RNA expression compendium
Expression variance explained: 1.72%

Member genes:
- Synpcc7942_0046
- Synpcc7942_0047
- Synpcc7942_0048
- Synpcc7942_0049
- Synpcc7942_0054
- Synpcc7942_0055
- Synpcc7942_0149
- Synpcc7942_0195
- Synpcc7942_0498
- Synpcc7942_0522
- Synpcc7942_0657
- Synpcc7942_0823
- Synpcc7942_0905
- Synpcc7942_0907
- Synpcc7942_0986
- Synpcc7942_1013
- Synpcc7942_1055
- Synpcc7942_1132
- Synpcc7942_1133
- Synpcc7942_1134
- Synpcc7942_1148
- Synpcc7942_1298
- Synpcc7942_1362
- Synpcc7942_1398
- Synpcc7942_1399
- Synpcc7942_1400
- Synpcc7942_1493
- Synpcc7942_1798
- Synpcc7942_1811
- Synpcc7942_1821
- Synpcc7942_1822
- Synpcc7942_1839
- Synpcc7942_1841
- Synpcc7942_1890
- Synpcc7942_2005
- Synpcc7942_2046
- Synpcc7942_2068
- Synpcc7942_2069
- Synpcc7942_2070
- Synpcc7942_2071
- Synpcc7942_2072
- Synpcc7942_2096
- Synpcc7942_2255
- Synpcc7942_2301
- Synpcc7942_2349
- Synpcc7942_2366
- Synpcc7942_2427
- Synpcc7942_2480
- Synpcc7942_2481
- Synpcc7942_2482
- Synpcc7942_2483
- Synpcc7942_2540
- Synpcc7942_2547
- Synpcc7942_2549
- Synpcc7942_2601
- Synpcc7942_B2634
